Organism: Canis lupus familiaris
Source: Gene Ontology annotations
Aspect: biological process
Evidence codes: IBA biological aspect of ancestor; IEA electronic annotation

Genes annotated directly: involved in, IBA; IEA (4):
KIAA1614, PARD6A, PARD6B, PARD6G

Further genes annotated to more specific terms (242):
A0A8I3S7N3, ABI3, ACTN2, ADAM10, ADCY5, ADRA2A, AGR2, AKAP5, ANP32B, ANXA13, ANXA2, AP2M1, APPL1, AR, ARHGAP1, ARHGAP44, ARHGAP8, ARHGEF16, ARV1, ATP2B4, B3GAT3, BAG3, BORCS5, C2CD2L, C2CD5,
CAMK1, CAMK2A, CAMK2B, CAMK2D, CAMK2G, CAV1, CD36, CDH1, CDK5, CEP131, CHMP3, CHP2, CIB1, CLIP3, CLN3, CLTC, CNST, CRYAA, CRYAB, CSK, DAG1, DDX39A, DENND10, DHX9, DLG1,
DMAP1, DMTN, DNAJC13, DPP10, DSG1, DSG3, DYNC1H1, DYNLT2B, ECT2, EFCAB7, EGFR, EHD1, EIPR1, EP300, EPHA2, ERBB2, EZR, FERMT1, FRAT1, FZD9, GABARAP, GAS1, GAS6, GBP1, GCG,
GDI1, GPC1, GPC2, GPC3, GPC4, GPC5, GPC6, GPER1, GRIPAP1, GRK2, GSK3B, HAP1, HCLS1, HDAC3, HHEX, HRAS, ICE1, IFT27, INPP5F, INPP5K, INS, IPO5, IQSEC2, ISCU, ITGA3,
ITGB1BP1, IWS1, KCNB1, KHDRBS1, KIF20B, KIF5B, KLF7, LAMA1, LAMP1, LDLRAP1, LEP, LGALS3, LOC100687983, LOC119866770, LRP1, LRP4, LRRC15, LRRK2, LYPLAL1, LZTFL1, MAP2K1, MAP2K2, MAPKAPK2, MAPKAPK3, MAPKAPK5,
MAVS, MFF, MIEF1, MLLT6, MLXIPL, MMP14, MUSK, MYLK2, NDEL1, NECAB2, NEDD4, NETO1, NETO2, NF2, NFKBIA, NKD2, NR1D1, NR1H4, NRDE2, NSUN2, NUMA1, NUP153, NUP214, NUS1, OAZ1,
OAZ2, OAZ3, OGT, P2RX4, PCM1, PCNT, PDCD10, PDPK1, PGRMC1, PIK3R2, PIM3, PKDCC, PKP1, PLA2G3, PLA2G4E, PLK3, PLN, PLS1, POPDC1, PPP2R5A, PRKACA, PRKCD, PRKCI, PRKD1, PRKN,
PRNP, PTPN1, PTPN14, PTPN22, PTPN23, RAB11A, RAB11FIP3, RAB29, RAN, RAP1A, RAPGEF3, RBM22, RDX, RFX6, RHOG, RINT1, RIPOR1, RUFY4, SCP2, SETD2, SH3TC2, SHISA5, SIRT6, SLC2A2, SLC9B2,
SORL1, SP100, SPAG5, SRI, STAC, STAC2, STK11, STOM, STX11, STX18, STX4, STXBP4, TBC1D20, TCAF1, TCAF2, TGFB1, TMBIM1, TMEM53, TNF, TNFAIP6, TNNC1, TPR, TRIM28, TRPM5, UBR5,
UHMK1, VAMP4, VIL1, VPS26B, VPS35, VPS4A, VTI1B, WNK1, WNK4, WNT3A, XPO4, YIPF5, ZBED6, ZDHHC5, ZDHHC7, ZFAND1, ZPR1

GO term: regulation of cellular localization
Any process that modulates the frequency, rate or extent of a process in which a cell, a substance, or a cellular entity is transported to, or maintained in a specific location within or in the membrane of a cell.
Identifier: GO:0060341
Synonyms: regulation of cellular localisation
Parent terms: is a regulation of localization; is a regulation of cellular process
Regulates: regulates cellular localization
Child terms with annotated genes: regulation of calcium ion transport into cytosol (2); regulation of intracellular transport (123); regulation of insulin secretion involved in cellular response to glucose stimulus (17); regulation of protein targeting to membrane (14); regulation of iron ion import across plasma membrane (1); regulation of protein localization to membrane (97); regulation of ribonucleoprotein complex localization (5)
